Organism: Homo sapiens
Source: HGNC gene groups

Members (4):
CYP51A1, CYP51A1P3, CYP51A1P2, CYP51A1P1

Gene group: Cytochrome P450 family 51 (CYP51)
Identifier: HGNC group 1017
Parent terms: subgroup of Cytochrome P450s (CYP)
